LIN9 (Homo sapiens): relations recorded in curated interaction databases

LIN9 interacts with AR (IntAct/BioGRID) [PMID 33640491]; ARID4B (BioGRID) [PMID 24981860]; BCL11A (BioGRID) [PMID 24981860]; BCL11B (BioGRID) [PMID 24981860]; BPTF (BioGRID) [PMID 24981860]; BRMS1L (BioGRID) [PMID 24981860]; C17orf49 (BioGRID) [PMID 24981860]; CCDC74A (BioGRID) [PMID 33961781]; CDK2 (BioGRID) [PMID 33961781]; CDK2AP1 (BioGRID) [PMID 24981860]; CHAF1A (BioGRID) [PMID 24981860]; CHAF1B (BioGRID) [PMID 24981860]; CHD3 (BioGRID) [PMID 24981860]; CHD4 (BioGRID) [PMID 24981860]; CHD5 (BioGRID) [PMID 24981860]; CIC (BioGRID) [PMID 29844126]; COL1A1 (IntAct/BioGRID) [PMID 28514442, 33961781]; DIS3L (IntAct/BioGRID) [PMID 28514442, 33961781]; DPY30 (BioGRID) [PMID 24981860]; E2F4 (IntAct/BioGRID/HPRD) [PMID 17159899, 17531812, 17563750, 17671431, 33961781]; EED (BioGRID) [PMID 24981860]; ELF2 (IntAct/BioGRID) [PMID 35140242]; ESR1 (IntAct/BioGRID) [PMID 31527615]; EZH2 (BioGRID) [PMID 24981860]; FAM167A (IntAct/BioGRID) [PMID 28514442, 33961781].
LIN9 interacts with FBXO38 (BioGRID) [PMID 30804394]; FOXM1 (IntAct/BioGRID) [PMID 25609649]; GATA4 (BioGRID) [PMID 35182466]; GATAD1 (BioGRID) [PMID 24981860]; GATAD2A (BioGRID) [PMID 24981860]; GATAD2B (BioGRID) [PMID 24981860]; H2BC10 (IntAct/BioGRID) [PMID 25281560, 34079125]; H2BC4 (IntAct/BioGRID) [PMID 25281560, 34079125]; H2BC6 (IntAct/BioGRID) [PMID 25281560, 34079125]; H2BC7 (IntAct/BioGRID) [PMID 25281560, 34079125]; H2BC8 (IntAct/BioGRID) [PMID 25281560, 34079125]; H3-3A (BioGRID) [PMID 36089195]; H3-3B (BioGRID) [PMID 36089195]; H4C1 (BioGRID) [PMID 30804502]; H4C11 (BioGRID) [PMID 30804502]; H4C12 (BioGRID) [PMID 30804502]; H4C13 (BioGRID) [PMID 30804502]; H4C14 (BioGRID) [PMID 30804502]; H4C15 (BioGRID) [PMID 30804502]; H4C16 (BioGRID) [PMID 30804502]; H4C2 (BioGRID) [PMID 30804502]; H4C3 (BioGRID) [PMID 30804502]; H4C4 (BioGRID) [PMID 30804502]; H4C5 (BioGRID) [PMID 30804502]; H4C6 (BioGRID) [PMID 30804502].
LIN9 interacts with H4C8 (BioGRID) [PMID 30804502]; H4C9 (BioGRID) [PMID 30804502]; HAT1 (BioGRID) [PMID 24981860]; HBS1L (IntAct/BioGRID) [PMID 28514442, 33961781]; HDAC1 (BioGRID) [PMID 24981860]; HDAC2 (BioGRID) [PMID 24981860]; HJURP (BioGRID) [PMID 24981860]; HMGXB4 (BioGRID) [PMID 24981860]; HNF1A (IntAct/BioGRID) [PMID 35140242]; HNF1B (IntAct/BioGRID) [PMID 35140242]; HNF4A (IntAct/BioGRID) [PMID 35140242]; IFT20 (BioGRID) [PMID 33961781]; KLF15 (IntAct/BioGRID) [PMID 35140242]; LHX2 (IntAct/BioGRID) [PMID 35140242]; LIN37 (IntAct/BioGRID) [PMID 17531812, 17671431, 24981860, 26186194, 28514442, 30206359 and 1 more]; LIN52 (IntAct/BioGRID) [PMID 17531812, 17671431, 24981860, 28514442, 33961781]; LIN54 (IntAct/BioGRID) [PMID 17531812, 17671431, 28514442, 33961781]; MBD2 (BioGRID) [PMID 24981860]; MBD3 (BioGRID) [PMID 24981860]; MOCS3 (IntAct/BioGRID) [PMID 28514442, 33961781]; MOV10 (BioGRID) [PMID 22658674]; MRPL22 (BioGRID) [PMID 24981860]; MTA1 (BioGRID) [PMID 24981860]; MTA2 (BioGRID) [PMID 24981860]; MTA3 (BioGRID) [PMID 24981860].
LIN9 interacts with MTF2 (BioGRID) [PMID 24981860]; MYB (IntAct/BioGRID) [PMID 18548008, 35140242]; MYBL1 (IntAct/BioGRID) [PMID 17531812, 28514442, 33961781]; MYBL2 (IntAct/BioGRID/HPRD) [PMID 17159899, 17531812, 17671431, 18548008, 24981860, 25368258 and 3 more]; MYC (IntAct/BioGRID) [PMID 30415952, 35140242]; MYL12A (IntAct) [PMID 17531812]; NFYC (IntAct/BioGRID) [PMID 35140242]; NXF1 (BioGRID) [PMID 22658674]; PAX6 (IntAct/BioGRID) [PMID 35140242]; PHF1 (BioGRID) [PMID 24981860]; PHF12 (BioGRID) [PMID 24981860]; PHF20L1 (IntAct/BioGRID) [PMID 26186194, 28514442]; PNMA2 (BioGRID) [PMID 33961781]; PRPS2 (BioGRID) [PMID 33961781]; PWWP2A (BioGRID) [PMID 24981860]; RB1 (BIND/BioGRID/HPRD) [PMID 15479636, 15538385]; RBBP4 (IntAct/BioGRID) [PMID 17531812, 17671431, 24981860, 25917549, 27705803, 28514442 and 3 more]; RBBP7 (IntAct/BioGRID) [PMID 24981860, 26186194, 28514442, 33961781]; RBL1 (BIND/BioGRID) [PMID 15479636, 17563750, 17671431, 33961781]; RBL2 (BIND/IntAct/BioGRID/HPRD) [PMID 15479636, 17159899, 17531812, 17671431, 33961781]; RGS13 (IntAct/BioGRID) [PMID 28514442, 33961781]; RPN2 (IntAct/BioGRID) [PMID 28514442, 33961781]; S100A7 (IntAct) [PMID 17531812]; SAP130 (BioGRID) [PMID 24981860]; SAP30 (BioGRID) [PMID 24981860].
LIN9 interacts with SHMT2 (BioGRID) [PMID 22658674]; SHPRH (BioGRID) [PMID 24981860]; SIN3A (BioGRID) [PMID 24981860]; SIN3B (BioGRID) [PMID 24981860]; SLMAP (IntAct/BioGRID) [PMID 28514442, 33961781]; SMARCA1 (BioGRID) [PMID 24981860]; SMARCA5 (BioGRID) [PMID 24981860]; SMC1A (BioGRID) [PMID 31010829]; SOX2 (IntAct/BioGRID) [PMID 35140242]; SUDS3 (BioGRID) [PMID 24981860]; SUZ12 (BioGRID) [PMID 24981860]; TCF19 (IntAct/BioGRID) [PMID 28514442, 33961781]; TEAD2 (IntAct/BioGRID) [PMID 25609649]; TERF2IP (BioGRID) [PMID 34079125]; TESMIN (BioGRID) [PMID 33961781]; TFDP1 (IntAct/BioGRID) [PMID 17531812, 33961781]; TFDP2 (IntAct/BioGRID) [PMID 17531812, 33961781]; TLK2 (IntAct) [PMID 33323470]; TMOD3 (IntAct) [PMID 17531812]; XPO1 (BioGRID) [PMID 26673895]; YY1 (IntAct/BioGRID) [PMID 35140242]; ZMYM2 (BioGRID) [PMID 32891193]; ZNF219 (BioGRID) [PMID 24981860]; ZNF296 (BioGRID) [PMID 24981860]; ZNF512B (BioGRID) [PMID 24981860].
LIN9 is in a complex with E2F4 (IntAct/CORUM) [PMID 14681455, 17671431, 23842645, 35082292]; E2F5 (IntAct) [PMID 14681455, 23842645, 35082292]; FOXM1 (IntAct) [PMID 14681455, 22391450, 30224471, 32559189, 35082292]; LIN37 (IntAct/CORUM) [PMID 14681455, 17671431, 22391450, 23842645, 30224471, 32559189 and 1 more]; LIN52 (IntAct/CORUM) [PMID 14681455, 17671431, 22391450, 23842645, 30224471, 32559189 and 1 more]; LIN54 (IntAct/CORUM) [PMID 14681455, 17671431, 22391450, 23842645, 30224471, 32559189 and 1 more]; MYBL2 (IntAct/CORUM) [PMID 14681455, 17098733, 17671431, 22391450, 30224471, 32559189 and 1 more]; RBBP4 (IntAct/CORUM) [PMID 14681455, 17671431, 22391450, 23842645, 30224471, 32559189 and 1 more]; RBL1 (IntAct/CORUM) [PMID 14681455, 17671431, 23842645, 35082292]; RBL2 (IntAct/CORUM) [PMID 14681455, 17671431, 23842645, 35082292]; TFDP1 (IntAct) [PMID 14681455, 23842645, 35082292]; TFDP2 (IntAct) [PMID 14681455, 23842645, 35082292].